CIRAZOLINE
Homo sapiens, DGIdb

Targets (5):
- ADRA1A (adrenoceptor alpha 1A): agonist; GuideToPharmacology
- ADRA1B (adrenoceptor alpha 1B): agonist; GuideToPharmacology
- ADRA1D (adrenoceptor alpha 1D): agonist; GuideToPharmacology
- CYP2D6 (cytochrome P450 family 2 subfamily D member 6 (gene/pseudogene)): DTC
- THRB (thyroid hormone receptor beta): DTC
